dilated cardiomyopathy 1V
Homo sapiens, Rat Genome Database disease ontology annotations

A dilated cardiomyopathy that has material basis in mutation in the PSEN2 gene on chromosome 1q31-q42.

Identifier: DOID:0110427
Synonyms: CMD1V
Parent terms: is a autosomal dominant disease; is a dilated cardiomyopathy
Evidence codes: EXP inferred from experiment; IAGP association of genotype and phenotype

Genes annotated directly (1):
- PSEN2 (presenilin 2): EXP from CTD; IAGP from ClinVar; IAGP from OMIM; 8 more
